# LENRISPODUN

Organism: Homo sapiens
Source: Probes & Drugs

Targets (15):
- PDE10A (phosphodiesterase 10A): biochemical pActivity 5.75
- PDE11A (phosphodiesterase 11A): biochemical pActivity 5.89
- PDE1A (phosphodiesterase 1A): inhibitor; biochemical pActivity 10.24
- PDE1B (phosphodiesterase 1B): inhibitor; biochemical pActivity 10.24
- PDE1C (phosphodiesterase 1C): inhibitor; biochemical pActivity 10.46
- PDE2A (phosphodiesterase 2A): biochemical pActivity 4.75
- PDE3B (phosphodiesterase 3B): biochemical pActivity 5.51
- PDE4A (phosphodiesterase 4A): inhibitor; biochemical pActivity 6.8
- PDE4B (phosphodiesterase 4B): biochemical pActivity 6.8
- PDE4C (phosphodiesterase 4C): biochemical pActivity 6.8
- PDE4D (phosphodiesterase 4D): biochemical pActivity 6.8
- PDE5A (phosphodiesterase 5A): biochemical pActivity 6.2
- PDE7B (phosphodiesterase 7B): biochemical pActivity 6.44
- PDE8A (phosphodiesterase 8A): biochemical pActivity 5.52
- PDE9A (phosphodiesterase 9A): biochemical pActivity 4.77
